# hypotrichosis 1

Organism: Xenopus laevis
Source: Alliance of Genome Resources disease annotations
Evidence codes: IEA electronic annotation

A hypotrichosis that has material basis in a autosomal dominant mutation of the APCDD1 gene on chromosome 18p11.22.

Associated genes (4):
- apcdd1.S (adenomatosis polyposis coli down-regulated 1 S homeolog): implicated via orthology, IEA based on APCDD1 (Hsa)
- snrpe.L (small nuclear ribonucleoprotein polypeptide E L homeolog): implicated via orthology, IEA based on SNRPE (Hsa)
- apcdd1.L (adenomatosis polyposis coli down-regulated 1 L homeolog): implicated via orthology, IEA based on APCDD1 (Hsa)
- snrpe.S (small nuclear ribonucleoprotein polypeptide E S homeolog): implicated via orthology, IEA based on SNRPE (Hsa)

Identifier: DOID:0110698
Synonyms: APCDD1-RELATED CONDITION; hereditary generalized hypotrichosis simplex; hereditary generelized hypotrichosis simplex; hereditary hypotrichosis simplex; HHS; HTS
Parent terms: is a autosomal dominant disease; is a hypotrichosis
